Abdominal rigidity
Homo sapiens, Human Phenotype Ontology gene annotations

Involuntary tightening of the abdominal musculature that occurs in response to touching the abdomen to avoid pain. Rigidity can occur in the presence of abdominal inflammation and usually involves only the inflamed area.

Identifier: HP:0032545
Synonyms: Rigid abdomen
Parent terms: is a Abdominal pain

Genes with this phenotype in their diseases (1):
- PKHD1 (PKHD1 ciliary IPT domain containing fibrocystin/polyductin): Caroli disease (ORPHA:53035, occasional)
